Drug targets in DrugBank (Homo sapiens), drug, status and target genes

Dienogest (approved): PGR, AR
Drospirenone (approved): PGR, NR3C1, NR3C2, AR
Dydrogesterone (approved, withdrawn): PGR
Enzacamene (approved): PGR, ESR1, AR, ESR2
Ethynodiol diacetate (approved): PGR, ESR1
Etonogestrel (approved): PGR
Fluticasone furoate (approved): PGR, NR3C1, NR3C2
Gestodene (status not stated): PGR
Gestrinone (approved): PGR, NR3C1, SHBG, ESR1, AR, GNRHR
Homosalate (approved): PGR, ESR1, AR
Hydroxyprogesterone caproate (approved): PGR
Levonorgestrel (approved): PGR, NR3C1, SHBG, SRD5A1, ESR1, AR
Lonaprisan (status not stated): PGR, NR3C1, AR
Medrogestone (approved, withdrawn): PGR
Medroxyprogesterone acetate (approved): PGR, GABRA1, ESR1, ABCB1
Megestrol (approved): PGR
Megestrol acetate (approved): PGR, NR3C1
Metribolone (experimental): PGR, NR3C2, KLK3, NCOA2, AR
Mifepristone (approved): PGR, NR3C1, NR1I2, KLK3
Mitotane (approved): PGR, FDX1, ESR1, AR, CYP11B1
Mometasone (experimental): PGR, NR3C1
Mometasone furoate (approved): PGR, NR3C1
Norelgestromin (approved): PGR, ALB, AR
Norethisterone (approved): PGR, NR3C1, AR
Norgestimate (approved): PGR, ESR1, AR
Norgestrel (approved): PGR, SRD5A1, AR
ORG-31710 (experimental): PGR
Onapristone (status not stated): PGR, NR3C1, ADGRD1
Oxybenzone (approved): PGR, LIPE, ESR1, AR, ESR2
Phthalic Acid (experimental): PGR, RXRA, PPARG, RXRG, RXRB, PPARA, PPARD, ESR1, ESR2
Progesterone (approved): PGR, NR3C1, SHBG, NR3C2, CYP17A1, OPRK1, ESR1, AR, ESR2, ORM1
Segesterone acetate (approved, experimental): PGR, NR3C1, AR
Spironolactone (approved): PGR, NR3C1, NR3C2, NR1I2, CACNA1C, ESR1, AR
Tanaproget (status not stated): PGR
Telapristone acetate (status not stated): PGR
Ulipristal (approved): PGR, NR3C1, AR
Vilaprisan (status not stated): PGR
Capsaicin (approved): PHB2, TRPV1
Didesmethylrocaglamide (experimental): PHB2, PHB1
Antihemophilic factor, human recombinant (approved): PHYH, HSPA5, CANX, F9, CALR, VWF, ASGR2, LRP1, LMAN1, MCFD2, F10
